BIOCARTA_GRANULOCYTES_PATHWAY
Homo sapiens, MSigDB C2, Enrichment Map gene sets

Genes (11):
- SELL (selectin L)
- CXCL8 (C-X-C motif chemokine ligand 8)
- SELP (selectin P)
- ITGAM (integrin subunit alpha M)
- SELPLG (selectin P ligand)
- PECAM1 (platelet and endothelial cell adhesion molecule 1)
- IFNG (interferon gamma)
- ICAM2 (intercellular adhesion molecule 2)
- TNF (tumor necrosis factor)
- IL1A (interleukin 1 alpha)
- CSF3 (colony stimulating factor 3)
